fibrosis
Homo sapiens, Harmonizome dataset Phosphosite Textmining Biological Term Annotations

Set type: biological term
Association: protein-biological term associations by occurrence of biological term in abstracts of publications describing phosphosite on protein
Measurement: association by text-mining

Genes (68):
- PTK2 (protein tyrosine kinase 2)
- RPS6 (ribosomal protein S6)
- FOXO1 (forkhead box O1)
- NHERF1 (NHERF family PDZ scaffold protein 1)
- CFTR (CF transmembrane conductance regulator)
- RHOA (ras homolog family member A)
- LIMK2 (LIM domain kinase 2)
- PRKCE (protein kinase C epsilon)
- EIF4EBP1 (eukaryotic translation initiation factor 4E binding protein 1)
- GJA1 (gap junction protein alpha 1)
- RPS6KB1 (ribosomal protein S6 kinase B1)
- SGK1 (serum/glucocorticoid regulated kinase 1)
- PPP2CA (protein phosphatase 2 catalytic subunit alpha)
- PYGB (glycogen phosphorylase B)
- LIMK1 (LIM domain kinase 1)
- EGFR (epidermal growth factor receptor)
- CTNNB1 (catenin beta 1)
- PDPK1 (3-phosphoinositide dependent protein kinase 1)
- PRKCA (protein kinase C alpha)
- NTRK1 (neurotrophic receptor tyrosine kinase 1)
- TP53 (tumor protein p53)
- TARDBP (TAR DNA binding protein)
- S100A9 (S100 calcium binding protein A9)
- CAV1 (caveolin 1)
- PLCG1 (phospholipase C gamma 1)
- MAPK3 (mitogen-activated protein kinase 3)
- TNNI3 (troponin I3, cardiac type)
- CAV2 (caveolin 2)
- CDKN1B (cyclin dependent kinase inhibitor 1B)
- ITGB1 (integrin subunit beta 1)
- AKT1 (AKT serine/threonine kinase 1)
- STAT3 (signal transducer and activator of transcription 3)
- LRP1 (LDL receptor related protein 1)
- RB1 (RB transcriptional corepressor 1)
- SLC4A4 (solute carrier family 4 member 4)
- TGFBR2 (transforming growth factor beta receptor 2)
- HSF1 (heat shock transcription factor 1)
- JUND (JunD proto-oncogene, AP-1 transcription factor subunit)
- NME1 (NME/NM23 nucleoside diphosphate kinase 1)
- KRT8 (keratin 8)
- ATP12A (ATPase H+/K+ transporting non-gastric alpha2 subunit)
- PRKCD (protein kinase C delta)
- GORASP2 (golgi reassembly stacking protein 2)
- GLIS2 (GLIS family zinc finger 2)
- PLN (phospholamban)
- VASP (vasodilator stimulated phosphoprotein)
- SRC (SRC proto-oncogene, non-receptor tyrosine kinase)
- AGTR1 (angiotensin II receptor type 1)
- LEPR (leptin receptor)
- SMAD3 (SMAD family member 3)
- CFL1 (cofilin 1)
- SNAI1 (snail family transcriptional repressor 1)
- GATA4 (GATA binding protein 4)
- SLC9A3 (solute carrier family 9 member A3)
- RICTOR (RPTOR independent companion of MTOR complex 2)
- ACADVL (acyl-CoA dehydrogenase very long chain)
- GSK3A (glycogen synthase kinase 3 alpha)
- RELA (RELA proto-oncogene, NF-kB subunit)
- MAPK1 (mitogen-activated protein kinase 1)
- PTPN11 (protein tyrosine phosphatase non-receptor type 11)
- RYR2 (ryanodine receptor 2)
- MSN (moesin)
- ACACA (acetyl-CoA carboxylase alpha)
- KRT18 (keratin 18)
- GSK3B (glycogen synthase kinase 3 beta)
- EEF2 (eukaryotic translation elongation factor 2)
- EIF4E (eukaryotic translation initiation factor 4E)
- PDGFRB (platelet derived growth factor receptor beta)
